Organism: Saccharomyces cerevisiae S288C
Source: Gene Ontology annotations
Aspect: molecular function
Evidence codes: IBA biological aspect of ancestor; IDA direct assay; IMP mutant phenotype; IPI physical interaction; NAS non-traceable author statement

Genes annotated directly (13):
- ACL1 (ribosomal protein chaperone ACL1): enables, IMP (part of ribosomal protein import into nucleus; occurs in nucleus) PMID:41909949
- ACL4 (Acl4p): enables, IDA (has input RPL4A) PMID:26447800
- BCL1 (ribosomal protein chaperone BCL1): enables, IMP (part of ribosomal protein import into nucleus; occurs in nucleolus) PMID:41909949
- CDC37 (Hsp90 co-chaperone CDC37): enables, IDA PMID:9242486
- FMP10 (Fmp10p): enables, IDA (part of mitochondrial respiratory chain complex III assembly; occurs in mitochondrial inner membrane; has input RIP1) PMID:39623166
- GET4 (protein GET4): enables, IDA PMID:39976550; IBA
- NAP1 (histone chaperone NAP1): enables, IDA (has input UniProtKB:P0CX37) PMID:31062022; IDA (has input RPS6B) PMID:31062022
- PET100 (Pet100p): enables, IPI with COX9, COX8, COX7 (part of chaperone-mediated protein complex assembly) PMID:15507444
- PEX21 (Pex21p): enables, IDA PMID:23812376
- PEX5 (Pex5p): enables, IDA PMID:35768507
- RTT105 (Rtt105p): enables, IDA (part of protein import into nucleus) PMID:30065069
- SHR3 (Shr3p): enables, IDA PMID:10564255
- TSR4 (small subunit rRNA maturation protein TSR4): enables, IDA (has input RPS2) PMID:31062022

Complexes and other annotated entities (1):
- GET4-GET5 transmembrane domain recognition complex: enables, NAS PMID:20850366

Further genes annotated to more specific terms (42):
- AFG3 (AAA family ATPase AFG3)
- EMC1 (Emc1p)
- TIM13 (protein translocase subunit TIM13)
- SPT2 (Spt2p)
- OXA1 (membrane insertase OXA1)
- SPF1 (ion-transporting P-type ATPase SPF1)
- EMC4 (chaperone EMC4)
- SYO1 (Syo1p)
- MIM2 (Mim2p)
- KAP114 (karyopherin KAP114)
- POL1 (DNA-directed DNA polymerase alpha catalytic subunit POL1)
- GET2 (GET complex subunit GET2)
- SPT16 (chromatin-remodeling protein SPT16)
- PEX6 (AAA family ATPase peroxin 6)
- RLF2 (Rlf2p)
- TIM9 (protein transporter TIM9)
- COX18 (membrane insertase COX18)
- MSP1 (protein-degrading AAA family ATPase MSP1)
- EMC10 (Emc10p)
- TIM8 (protein transporter TIM8)
- SWC3 (Swc3p)
- YTA12 (m-AAA protease subunit YTA12)
- TIM10 (protein transporter TIM10)
- EMC3 (ER membrane complex subunit EMC3)
- SSC1 (Hsp70 family ATPase SSC1)
- GET1 (GET complex subunit GET1)
- VPS75 (Vps75p)
- TIM17 (protein transporter TIM17)
- YTA7 (chromatin segregase YTA7)
- PEX15 (Pex15p)
- POL32 (DNA polymerase delta subunit POL32)
- SWR1 (chromatin-remodeling protein SWR1)
- YAR1 (Yar1p)
- SAM50 (SAM complex subunit SAM50)
- EMC6 (Emc6p)
- SQT1 (Sqt1p)
- EMC5 (Emc5p)
- PEX1 (AAA family ATPase peroxin 1)
- VPS72 (Vps72p)
- EMC2 (Emc2p)
- MRC1 (chromatin-modulating protein MRC1)
- RRB1 (ribosome biosynthesis protein RRB1)

GO term: protein carrier activity
Directly binding to a protein and delivering it either to an acceptor molecule or to a specific location.
Identifier: GO:0140597
Synonyms: protein carrier chaperone
Parent terms: is a molecular carrier activity
Child terms with annotated genes: membrane insertase activity (14); unfolded protein holdase activity (8); protein translocation chaperone activity (1); membrane protein dislocase activity (7); histone chaperone activity (13)
